Set: MP_ABNORMAL_STERNUM_OSSIFICATION
Species: Mus musculus
Database: MSigDB 2026.2.Mm, Mammalian Phenotype Ontology
Description: anomaly in the process of the formation of the sternum bone by the replacement of cartilage tissue with mineralized bone
Exact source: MP:0008277

Members (37):
- Dchs1 (dachsous cadherin related 1)
- En1 (engrailed 1)
- Sox11 (SRY (sex determining region Y)-box 11)
- Gsk3b (glycogen synthase kinase 3 beta)
- Nsd2 (nuclear receptor binding SET domain protein 2)
- Fat4 (FAT atypical cadherin 4)
- Intu (inturned planar cell polarity protein)
- Rnf2 (ring finger protein 2)
- Sp3 (trans-acting transcription factor 3)
- Six1 (sine oculis-related homeobox 1)
- Mllt3 (myeloid/lymphoid or mixed-lineage leukemia; translocated to, 3)
- Myog (myogenin)
- Phf14 (PHD finger protein 14)
- Amer1 (APC membrane recruitment 1)
- Foxc1 (forkhead box C1)
- Nipbl (NIPBL cohesin loading factor)
- Smpd3 (sphingomyelin phosphodiesterase 3, neutral)
- Chuk (conserved helix-loop-helix ubiquitous kinase)
- Fgfr2 (fibroblast growth factor receptor 2)
- Vangl2 (VANGL planar cell polarity 2)
- Tcf15 (transcription factor 15)
- Sox5 (SRY (sex determining region Y)-box 5)
- Wdr19 (WD repeat domain 19)
- Hs2st1 (heparan sulfate 2-O-sulfotransferase 1)
- Fgfrl1 (fibroblast growth factor receptor-like 1)
- Myf6 (myogenic factor 6)
- Pcgf2 (polycomb group ring finger 2)
- Bmp6 (bone morphogenetic protein 6)
- Mef2c (myocyte enhancer factor 2C)
- Fgfr3 (fibroblast growth factor receptor 3)
- Pds5b (PDS5 cohesin associated factor B)
- Alkbh1 (alkB homolog 1, histone H2A dioxygenase)
- Trps1 (transcriptional repressor GATA binding 1)
- Dppa4 (developmental pluripotency associated 4)
- Hoxa4 (homeobox A4)
- Pthlh (parathyroid hormone-like peptide)
- Myf5 (myogenic factor 5)
